Chaf1a (chromatin assembly factor 1, subunit A)
Mus musculus, TFLink, small- and large-scale evidence

Targets (831):
Gmeb1, Max, Eml3, Med4, 4930558K02Rik, Sema6a, Gatad2b, Aspscr1, Ccdc18, Gm9925, Tmbim4, Cdiptos, Itgb3bp, Kntc1, Slc35f5, Slc35b1, Klhl34, Scn3b, Wdr25, Amz1, Casz1, Phf13, Drg2, Kctd5, Dhcr24,
Fgfr1, Nuf2, Trpc4ap, Acbd4, Cep164, Dusp28, Them4, Nipsnap2, Trip4, Srrm3, Tor1aip1, Cenpe, Trp53, Rnf115, Mrpl17, Commd1, Hook2, Edc4, 4930524J08Rik, Scrt1, Bclaf3, Dennd10, Srp68, Tsc1, Nme6,
Fyco1, Yap1, Terf2, Fkbp1a, Tacc1, Tinf2, Erc2, Xrn1, Wdfy1, Nosip, Dennd6b, Wbp4, Pde5a, Taok1, B4galt7, Seh1l, Tnrc18, Nup54, Nup62cl, Atg101, Polrmt, Ttc4, Smg6, Sptbn4, Atr,
Cept1, Vps72, Ero1b, Lamb3, Zcchc4, Crybg1, Slc4a2, Msantd3, Sdad1, Plpp1, Wars1, Zmynd8, Bod1l, Hddc3, Zfp738, Samd4, Tomm22, Pigm, Prrg2, Ddx18, Prelid2, Qser1, Ccnc, Ints1, Lsg1,
Homer3, Spic, Ska1, Tars2, Inhca, Ppard, Slc39a13, Cep104, Vps37d, Chek1, Hnrnpd, Btbd19, Ssbp2, Ccdc102a, Mylpf, Mmadhc, Man2a2, Exosc8, Numbl, Sucla2, Dhfr, Polr1h, Epb41l4b, Skil, Ccar2,
Cog2, Slc35f1, Mmgt2, Btbd8, Mrps33, Rnf185, Nup153, Ier3ip1, Dmap1, Cdk7, Foxo6, St3gal2, Atp5mc2, Nploc4, Pxn, Spty2d1, Atp6v1g2, Rabggta, Pcolce, Apba1, Ppat, Cpne4, Arid3a, Dus1l, Frg2f1,
Las1l, Hnrnpdl, Xrcc6, Rbl2, Ddx55, Slc60a2c, Zfp646, Siral2, Ndufs7, Ndufb7, Cops2, Ndrg3, Phf8, Zfyve1, Taok3, Banf1, Pygo2, Pcid2, Rnf214, Tatdn3, Hepacam2, Adnp, Exosc3, Tfeb, Calb2,
Eif2a, Wrap53, Taf15, Sec24a, Ddx1, Akt1, Arhgef12, Scrn2, Utp3, Hemk1, Eeig2, Dram2, Def8, Naa50, Epg5, Vps36, Gtf2ird1, Tpm1, Gtf2i, Ppm1f, App, Dnaaf6, Zfand4, Champ1, H2-T24,
Cltc, Sez6, Ltbp2, Mitd1, Nsa2, Api5, Ro60, Slc35b2, Zfp398, Gm37988, Tmem115, Skic8, Calm1, Pom121, Myc, Galk2, Polr3c, Vamp1, Ube2ql1, Enoph1, Ttk, Asb15, Vps50, Ass1, Plscr1,
Pla2g15, Desi1, Jak2, Gm11042, Apbb2, Hexim1, Paics, Lamc1, Sar1b, Necab2, Phlda3, Taco1, Tmem242, Orai1, Mllt1, Ciz1, Clptm1, Jagn1, Mrpl20, Sgk1, Tob2, Cnih1, Cacng2, Epo, Erlin2,
Eif4a2, Ajuba, Ube3c, Mei4, Pstk, Lamtor2, Tbpl1, Pafah2, Dsg2, Banp, Nme1, Lasp1, Inpp5f, Ccdc68, Mrps31, Exosc4, Ube2q1, Klhdc4, Ube2j2, Cul4a, Nop14, Tcea3, Cox14, Gucd1, Magi3,
1810024B03Rik, Rab33b, Trappc9, Esyt1, Fitm2, Tmem106a, Rassf2, Vgll3, Mcee, Polr1b, Scaf8, Ints12, Parg, Dpagt1, Rpl18, Fbxl16, Poldip3, Pcnp, Timm13, Pard3, Atf6, Dab1, Kbtbd7, Gm10644, Psmf1,
Dpy19l4, Irf2bpl, Bend5, Enc1, Sp3, Arl14ep, Mtg1, Parl, St3gal4, Pafah1b3, Blmh, Tbc1d7, Ankrd40, Tmem101, Eif2b4, Aip, Nsl1, Svop, Pkdcc, Mrps27, Gm20390, Gtf3c6, Xpot, Tmem203, Mrpl44,
Hus1, Tor1aip2, Vps51, Mef2a, Ago1, Nsfl1c, Polq, Capn15, Srr, Pfas, Brf2, Dctn5, Gm26938, Eif2s1, Kat6a, Arid1a, Rbpj, Zfpl1, Ephb4, Naf1, Reps1, Zyx, Bid, Xrcc5, Apcdd1,
Rerg, Timm10, Bcl3, Actl6b, Aars2, Ggt7, Spsb4, Denr, Mrpl21, Rps8, Wdr11, Stx16, Patz1, Tbx3, Hspe1, Fnip2, Opa1, Agk, Abcb4, Fra10ac1, Gins3, Bms1, Asf1b, Sbf1, Cab39,
Psmd3, Mbip, Bcl7c, Atad2b, Trp53rkb, Gfm2, Tut7, Atad2, Gtf2h2, Gm11175, Ccdc107, Notum, Vamp4, Mkrn2, Pknox1, Psmg3, Pigc, Man2c1, Adrm1, Palb2, Rnf166, Stag3, Zfp523, Mob4, Gaa,
Gpcpd1, Cacnb3, Atn1, Rps27l, Dvl3, Fbxw8, Alkbh3, Ppif, Mnat1, Gm5444, Tuba1c, Eif3g, Alg5, Cops7b, Sphk2, Fam216a, Zbtb7b, Fscn1, Setd5, 4933430I17Rik, Rom1, Cnppd1, Ubiad1, Asah1, Niban2,
Fem1b, Heca, Litaf, Ap4e1, Enkd1, Pfn4, Polr1has, Limk2, Top3b, Dnttip2, Mkrn3, Det1, Gin1, Cdk5rap1, Cenps, Ap5s1, Cdk2ap1, Ecd, Mcm3ap, Rhot1, Syt9, Rad54l2, Retreg2, Nkiras2, Tfam,
Spin4, Pabpc4, Zfp609, Usp3, Oma1, Ints10, Sec63, Ino80b, Magoh, Kcnb1, Ddost, Mettl5, Ust, Pir, Mphosph10, Crot, Usp28, Prmt3, Fbxo34, Lbr, Fam8a1, Zfp11, Ap1s1, Ehd1, Nip7,
Mrpl1, Gabpb2, G0s2, Dhx38, Trabd2b, Abi2, Smg8, Prss48, Trap1, Pex1, Stoml2, Gne, Got2, Fibp, Cnih4, Jup, Rpl27, Pcif1, Ndufaf1, Stoml1, Taf1b, Cdca5, Tm2d1, Ppp1ca, Lrrc75a,
Sirt4, Dph1, Hs3st5, Ankrd46, Lrp6, Kcnn2, Ap1ar, Mtmr14, Itgbl1, Elovl6, Zfp637, Calm3, Kctd18, Rrp1b, Zdhhc17, Rdm1, H13, Zfp280d, Ssrp1, Fbxo22, Taf4, Cln6, Cipc, Kirrel1, Cdkn2aip,
Ncam1, Gm20715, Gnb2, Mrpl14, Mrps2, Cops8, Insr, Arhgef1, Lgals8, Rtel1, Itpk1, Crls1, Kmt2a, Trim71, Fbxo7, Traf6, Tab1, Appl2, Nfat5, Mien1, Angel1, Irak2, Rptor, Qtman, Ltbr,
Mfap3l, Tmem147, Fntb, Rbm48, Ubqln4, Piezo1, Nvl, Smim8, Aurkaip1, Vps18, Spp1, Usp38, Pax5, Zfp341, Glis2, Zfp619, Tmem63b, Lrrc59, Esrrb, Kbtbd4, Zfp69, Fam133b, Trnt1, Zfp90, Stx18,
Sh3gl1, Pxk, Coq4, Pole3, Zfp560, Snx17, Mtres1, Aar2, Naa30, Efcab7, Foxj3, Idh1, Zscan25, Prkag1, Vps4a, Plec, Slc15a4, Raf1, 4930519P11Rik, Atp6v1d, Ccdc57, Rab39a, Zfp790, Uchl5, Cyrib,
Tjp2, Naa35, Msh3, Tti2, Adam17, Ubac2, Pds5a, Nr1h3, Sik2, Pcbp2, Barhl1, Pts, Dgkz, Ndufs3, Zfp704, Akirin1, Pomk, Mrpl30, Pde8a, Snrpd3, Hspd1, Comtd1, Vpreb1a, Snx18, Mrpl39,
Snrnp200, Tmed5, Xtbd1, Cntnap2, Dlst, Ccdc50, Yae1d1, Zfp467, Gpbp1, Cdc73, Tbp, Dnaaf19, Tgif2, Trmt10c, Nxph3, Trmu, Mrpl58, Cnpy2, Gpc2, Vmp1, Nynrin, Agpat5, Nipsnap1, Afg1l, Scg3,
Plekha4, Scn8a, Ccdc59, Disp3, Nectin3, Atxn7l2, Prmt5, Chd8, Gpr19, Zbtb35, Zfp668, Sdc4, Nt5m, Zfp606, Ighmbp2, Calr, Dhrs13, Calm2, Ctbp1, Fzd7, Parm1, Pdpk1, Cpsf1, Eif1ad, Xkr6,
Lama1, Sf3a3, Gnas, Zfp568, Ddit4, Rsrc2, Foxn3, Atxn1l, Spop, Tmem222, Dcp1a, Rbm34, Gorasp2, Isy1, Pik3c3, H4c1, Snx33, Dnajc11, Haspin, Kifc5b, Slc48a1, Fbxo27, Wdr36, Ccdc88a, Kdm3b,
Mterf4, Grk4, Fam149b, Dpysl3, Ipo9, Plekha5, Smarcd1, Ap3s2, Rint1, Kansl3, Rps20, Wdr24, Bcat1, Def6, Ints5, Ogt, Pheta1, Sec22b, Mettl25, Chordc1, Ctu2, Ddx46, Rpl5, Eif2b3, Glt1d1,
Ssbp1, Ap1g1, Dcaf10, Hebp2, Rrn3, Yipf6, Dnajc7, Kiaa0895, Trp53bp2, Cog8, Ly6g6e, Ddx10, Nfkbil1, Wwox, Pdzd2, Bcl9, Syt7, Oxct1, Scrib, Polr2a, Eefsec, Rnf220, Arih1, Snapin, Etfbkmt,
Mast1, Eps15, Tmem270, Rps17, Gins4, Pex12, Zfp787, Ints4, Ccdc136, Dffb, Hdhd2, Dctn6, Chd9, Leng8, Phldb2, Sec13, Acp2, Trp53i11, Cdipt, Zfp64, Lypla1, Akain1, Txnl4b, Rbms2, Nus1,
Sos1, C1ql4, Brwd1, Klhl35, Ypel1, Rwdd1, Ppp1r8, Anln, Pex3, Ndufa5, Parp2, Celf1, Agtpbp1, Gm43720, Vars1, Pkn3, Oxr1, Ap2b1, Ncbp3, Slc33a1, Mtmr6, Eftud2, Klhl20, Ybx3, Trub2,
Wdr70, Ptcd2, Smarcd2, Rap1a, Gstcd, Tsku, Pcsk7, Abhd18, Rnf126, Nanog, Ranbp2, Topbp1, Ift46, Cenpu, Adgrv1, Eif3d, Acsf3, Actr3, Ptrh2, Atp6v1a, Fcho2, Ndor1, Aloxe3, Cd63, Scp2,
Ptpn21, Tsc22d1, Gpn3, Rnf216, Rph3a, Timm23
